# XPO7

Organism: Homo sapiens
Source: miEAA, NPInter mature

microRNAs (98):
- hsa-miR-10a-3p
- hsa-miR-10b-3p
- hsa-miR-1237-3p
- hsa-miR-1248
- hsa-miR-1305
- hsa-miR-132-3p
- hsa-miR-141-3p
- hsa-miR-16-1-3p
- hsa-miR-186-3p
- hsa-miR-193b-3p
- hsa-miR-196a-3p
- hsa-miR-196b-3p
- hsa-miR-1972
- hsa-miR-198
- hsa-miR-200a-3p
- hsa-miR-200b-5p
- hsa-miR-200c-3p
- hsa-miR-205-3p
- hsa-miR-2113
- hsa-miR-212-3p
- hsa-miR-221-3p
- hsa-miR-25-3p
- hsa-miR-299-3p
- hsa-miR-302a-3p
- hsa-miR-302b-3p
- hsa-miR-302c-3p
- hsa-miR-302d-3p
- hsa-miR-302e
- hsa-miR-3064-3p
- hsa-miR-30a-3p
- hsa-miR-30d-3p
- hsa-miR-30e-3p
- hsa-miR-3126-3p
- hsa-miR-3128
- hsa-miR-3167
- hsa-miR-3190-5p
- hsa-miR-32-3p
- hsa-miR-3200-3p
- hsa-miR-335-3p
- hsa-miR-33a-3p
- hsa-miR-33b-3p
- hsa-miR-342-3p
- hsa-miR-34c-3p
- hsa-miR-362-3p
- hsa-miR-363-3p
- hsa-miR-367-3p
- hsa-miR-370-3p
- hsa-miR-372-3p
- hsa-miR-373-3p
- hsa-miR-377-3p
- hsa-miR-410-3p
- hsa-miR-421
- hsa-miR-4264
- hsa-miR-4282
- hsa-miR-4289
- hsa-miR-429
- hsa-miR-431-5p
- hsa-miR-4310
- hsa-miR-4312
- hsa-miR-4328
- hsa-miR-448
- hsa-miR-452-3p
- hsa-miR-466
- hsa-miR-4676-3p
- hsa-miR-486-3p
- hsa-miR-497-3p
- hsa-miR-500b-5p
- hsa-miR-512-3p
- hsa-miR-519a-3p
- hsa-miR-519b-3p
- hsa-miR-519c-3p
- hsa-miR-520a-3p
- hsa-miR-520b-3p
- hsa-miR-520c-3p
- hsa-miR-520d-3p
- hsa-miR-520e-3p
- hsa-miR-520f-3p
- hsa-miR-545-3p
- hsa-miR-548c-3p
- hsa-miR-548d-3p
- hsa-miR-548x-3p
- hsa-miR-562
- hsa-miR-581
- hsa-miR-592
- hsa-miR-597-5p
- hsa-miR-599
- hsa-miR-636
- hsa-miR-641
- hsa-miR-6504-3p
- hsa-miR-668-3p
- hsa-miR-7-2-3p
- hsa-miR-758-3p
- hsa-miR-892a
- hsa-miR-892c-3p
- hsa-miR-9-3p
- hsa-miR-92a-1-5p
- hsa-miR-92b-3p
- hsa-miR-93-3p
